microRNA set: Chromosome 13
Species: Mus musculus
Database: miEAA, miRBase Chromosomes mature

microRNAs (57):
mmu-let-7a-1-3p, mmu-let-7a-5p, mmu-let-7d-3p, mmu-let-7d-5p, mmu-let-7f-1-3p, mmu-let-7f-5p, mmu-miR-12184-3p, mmu-miR-12184-5p, mmu-miR-1271-3p, mmu-miR-1271-5p, mmu-miR-1896, mmu-miR-1904, mmu-miR-1983, mmu-miR-23b-3p, mmu-miR-23b-5p, mmu-miR-24-1-5p, mmu-miR-24-3p, mmu-miR-27b-3p, mmu-miR-27b-5p, mmu-miR-3074-1-3p, mmu-miR-3074-5p, mmu-miR-3961, mmu-miR-449a-3p, mmu-miR-449a-5p, mmu-miR-449b,
mmu-miR-449c-3p, mmu-miR-449c-5p, mmu-miR-466f, mmu-miR-466i-3p, mmu-miR-466i-5p, mmu-miR-5124a, mmu-miR-5624-3p, mmu-miR-5624-5p, mmu-miR-582-3p, mmu-miR-582-5p, mmu-miR-6368, mmu-miR-6369, mmu-miR-682, mmu-miR-683, mmu-miR-692, mmu-miR-6942-3p, mmu-miR-6942-5p, mmu-miR-6943-3p, mmu-miR-6943-5p, mmu-miR-6944-3p, mmu-miR-6944-5p, mmu-miR-6945-3p, mmu-miR-6945-5p, mmu-miR-713, mmu-miR-7a-1-3p,
mmu-miR-7a-5p, mmu-miR-874-3p, mmu-miR-874-5p, mmu-miR-9-3p, mmu-miR-9-5p, mmu-miR-9b-3p, mmu-miR-9b-5p
